# isthmus

Organism: Caenorhabditis elegans
Source: WormEnrichr library Anatomy GeneRIF
Set type: genes linked to the term through PubMed papers that mention both

Genes (10):
- ceh-28 (Homeobox protein ceh-28)
- unc-51 (Serine/threonine-protein kinase unc-51)
- unc-61 (Septin;Septin-type G domain-containing protein)
- sax-3 (Protein sax-3)
- pyr-1 (Glutamine-dependent carbamoyl-phosphate synthase)
- pha-2 (Homeobox protein HEX homolog pha-2)
- ser-7 (G-protein coupled receptors family 1 profile domain-containing protein)
- unc-119 (Protein unc-119)
- unc-73 (CRAL-TRIO domain-containing protein;DH domain-containing protein;Rho guanine nucleotide exchange factor 26;Triple functional domain protein)
- unc-6 (Netrin unc-6)
